Organism: Arabidopsis thaliana
Source: AGRIS AtRegNet

Confirmed direct targets, PMID 25533953 (1):
4CL1

Transcription factor: AGL16 (AT3G57230)
